Transcription factor: DNMT1 (DNA methyltransferase 1)
Species: Homo sapiens
Database: ChEA3 tissue library, other lower GI
Content: genes co-expressed with the factor in samples of this tissue

Co-expressed genes (300):
HNRNPM, SMARCA4, PI4KB, GATD1, SPOUT1, ANKRD11, SFSWAP, CHAF1A, SRRM1, ABCF1, RALY, ECI1, CLPTM1L, ARHGAP8, EMX2, DKC1, EIF5B, RMND5B, PIDD1, PDAP1, SNX22, ZRSR2, TCOF1, TIPE1, C21orf58,
BRD4, EIF2S2, NARF, GADD45GIP1, COMMD4, NHERF2, KIF22, AFMID, TUBB4B, NRDE2, SYF2, PPP2R1A, POLR2J3, CMTM7, ATP5F1D, MRPL41, CARS2, H2AX, NPDC1, GIGYF2, DNAJC7, BRD3, WDR90, POMGNT1, EIF3C,
TIMM50, TCF25, VPS53, NDUFV3, HMGB1P39, TMA7, ARFIP2, GNAS, TRAPPC5, NMT1, CETN2, NUDT17, TPPP3, PTMA, UBXN11, DYNC2I1, RAD9A, NSRP1, MAPK9, CDK11B, RAB13, PPM1G, ZDHHC24, SMARCC2, LDLRAD2,
NFIC, DDX27, MRI1, GOLGA2, DNAAF1, ANAPC16, C1orf35, TBCA, KNOP1, SPATA33, IFT54, ATP5ME, GTF2F1, LRTOMT, BCAP31, DENND6B, TBC1D10B, GNPTG, RABL6, ID1, ENKD1, GGA1, HMG20B, FCRL2, WDR70,
EFNA4, PSENEN, DYNC1I2, INO80B, GARRE1, MORN3, DDX51, PHYHD1, ARHGEF39, HSPBP1, PDCD11, TRIM72, NDUFA3, POLR1C, PSMC3, PHACTR4, RPL27A, EBP, SPPL2B, MPHOSPH8, MTDH, HMGB1P5, MSX1, H4C3, ID3,
COQ4, SLC25A39, RUVBL2, CABYR, RPS28, RPL7L1, CAPS, RBM10, DYNC2I2, CUEDC1, EIF4E2, THOC5, LTBR, METAP2, GBP1P1, EMC10, PET100, CDT1, C12orf43, CCDC174, HYAL2, PSMG3, MRPS15, UQCRQ, FBXL18,
RANBP1, CFAP276, UPF2, EIF3CL, SYAP1, AIRIM, RP11-566K19.12, SURF6, RBM8A, BSG, HEPACAM, FBXW4, IFT27, POLD1, PFDN1, H3-3A, CIRSR, ATP5IF1, RGS12, CHLSN, MEFV, NSUN5P2, MIF, MRPS26, RPL14,
RABL2B, C5AR2, SCAMP4, DHRS7B, ORAI2, DLX5, TMEM134, XAB2, MESD, IHO1, OCEL1, SLC75A1, MRNIP, NEK8, CICP27, PAAF1, CDHR4, TMEM192, SELENOS, PRPF6, C15orf40, CIAO3, CDC37, XRCC1, YJU2B,
FAM133B, MTFP1, DMKN, U2AF1L4, RP11-435I10.4, LARP1B, CCDC24, FAAP20, ELAC2, CLBA1, UBE2S, ISYNA1, PUS1, PSMC1, VMAC, FTLP6, RRP12, SHOX, KIF6, RPL6, E4F1, SNRNP27, RP11-229P13.2, CWC25, SPACA9,
SPC24, TRAP1, RPL32P3, NUDC, HEMK1, SNRNP35, VPS28, VPS35L, HDAC1, POLA2, DDX41, CRIP2, LSM12, PABPN1, RPL38, BLOC1S1, SLC35E1, SLC27A5, BSCL2, PHLDA3, RAB36, NCALD, CHAF1B, ZC3H13, EDF1,
PMS2P1, TJAP1, SPA17, ELAVL1, EPS8L1, CCDC34, SVIP, ORC6, SMARCC1, NUDCD3, COX7C, SLC12A9, GEMIN6, CFAP251, TMCO1, CDK11A, MT-CO2, TUBGCP2, FKBP2, PKMYT1, OST4, RASGRP3, GTSE1, ZMYND8, THOC6,
RPL36, TSLIG3C, SYNGR2, TECR, LRRC46, SERINC2, NMT2, ARFGAP2, PTCD1, PIERCE1, SFI1, CHTF18, FAM234A, PRRG3, PQBP1, OTUB1, MFSD2A, IZUMO1, POLR3H, MIS18A, DRG2, CWF19L2, NR2C2AP, EMC3-AS1, NDUFS8
